Cell type: Lactotroph cell, Brain, Pituitary neuroendocrine tumor
Species: Homo sapiens
Database: CellMarker 2.0
Papers: Single-cell transcriptome and genome analyses of pituitary neuroendocrine tumors. Neuro-oncology 2021 (PMID 33908609)
Tissue: Brain
Condition: Pituitary neuroendocrine tumor

Marker genes (1):
- POU1F1 (POU class 1 homeobox 1): experiment (PMID 33908609)
